Structure: DD3
Species: Caenorhabditis elegans
Database: Alliance of Genome Resources curated wild-type expression
Description: Ventral cord motor neurons, reciprocal inhibitors, chnage synaptic pattern during postembryonic development
Identifier: WBbt:0004837
Parent terms: is a DD neuron; is a ventral cord neuron

Genes expressed here (40):
- ced-10 (Ras-related protein ced-10): (Nematoda Life Stage, in situ reporter) PMID:11714673
- ceh-100 (Homeobox domain-containing protein): (L4 larva Ce, expression assay) PMID:32814896
- ceh-13 (Homeobox protein ceh-13): (L4 larva Ce, in situ reporter) PMID:32814896
- ceh-18 (Homeobox protein ceh-18;POU domain protein): (L4 larva Ce, in situ reporter) PMID:32814896
- ceh-20 (Homeobox protein ceh-20): (L4 larva Ce, expression assay) PMID:32814896
- ceh-21 (Homeobox protein ceh-21): (L4 larva Ce, in situ reporter) PMID:32814896
- ceh-30 (Homeobox protein ceh-30): (L4 larva Ce, in situ reporter) PMID:32814896
- ceh-38 (Homeobox protein ceh-38;One cut domain family member): (L4 larva Ce, in situ reporter) PMID:32814896
- ceh-39 (Homeobox protein ceh-39): (L4 larva Ce, in situ reporter) PMID:32814896
- ceh-41 (Homeobox domain-containing protein): (L4 larva Ce, in situ reporter) PMID:32814896
- ceh-44 (Homeobox protein cut-like ceh-44): (L4 larva Ce, expression assay) PMID:32814896
- ceh-48 (One cut domain family member): (L4 larva Ce, in situ reporter) PMID:32814896
- ceh-58 (Homeobox domain-containing protein): (L4 larva Ce, expression assay) PMID:32814896
- ceh-74 (Homeobox domain-containing protein): (L4 larva Ce, in situ reporter) PMID:32814896
- ceh-82 (Homeobox domain-containing protein): (L4 larva Ce, in situ reporter) PMID:32814896
- ceh-88 (Homeobox domain-containing protein): (L4 larva Ce, in situ reporter) PMID:32814896
- ceh-89 (Homeodomain-only protein): (L4 larva Ce, expression assay) PMID:32814896
- cnd-1 (Neurogenic differentiation factor 1): (Nematoda Life Stage, in situ reporter) PMID:32601060
- coq-8 (Atypical kinase coq-8, mitochondrial): (Nematoda Life Stage, in situ reporter) PMID:16412698
- dop-3 (Dopamine receptor 3): (Nematoda Life Stage, in situ reporter) PMID:33378642
- dve-1 (Homeobox protein dve-1): (L4 larva Ce, in situ reporter) PMID:32814896
- efn-2 (Ephrin RBD domain-containing protein): (Nematoda Life Stage, in situ reporter) PMID:23979582
- flp-13 (SPSAVPLIRF-amide): (Nematoda Life Stage, in situ reporter) PMID:33378642
- flp-3 (TPLGTMRF-amide): (dauer larva Ce, in situ reporter) PMID:33378642
- ina-1 (Integrin alpha ina-1): (L4 larva Ce, in situ reporter) PMID:31461926; (L1 larva Ce, in situ reporter) PMID:31461926
- irx-1 (Putative iroquois-class homeodomain protein irx-1): (L4 larva Ce, in situ reporter) PMID:32814896
- kin-20 (Casein kinase I isoform delta): (L3 larva Ce, in situ reporter) PMID:31910362; (L1 larva Ce, in situ reporter) PMID:31910362; 1 more
- lev-8 (AcetylCholine Receptor): (Nematoda Life Stage, in situ reporter) PMID:15773900
- lin-39 (Homeobox protein lin-39): (L4 larva Ce, in situ reporter) PMID:32814896; (Nematoda Life Stage, in situ reporter) PMID:35226663; 1 more
- lin-41 (Protein lin-41): (Nematoda Life Stage, expression assay) PMID:35622497
- mab-5 (Homeobox protein mab-5): (Nematoda Life Stage, in situ reporter) PMID:35226663; (L4 larva Ce, in situ reporter) PMID:32814896
- nmgp-1 (Neuronal Membrane GlycoProtein): (adult hermaphrodite Ce, in situ reporter) PMID:34816431
- npr-1 (Neuropeptide receptor npr-1): (Nematoda Life Stage, in situ reporter) PMID:11896167
- nsy-7 (Transcription factor nsy-7): (L4 larva Ce, in situ reporter) PMID:32814896
- unc-25 (Glutamate decarboxylase;Glutamate decarboxylase 1): (Nematoda Life Stage, in situ reporter) PMID:32601060; (Nematoda Life Stage, in situ reporter) PMID:33378642; 3 more
- unc-30 (Homeobox domain-containing protein;Homeobox protein unc-30): (L4 larva Ce, in situ reporter) PMID:32814896; (Nematoda Life Stage, expression assay) PMID:31902393
- unc-46 (Lysosome-associated membrane glycoprotein 5): (Nematoda Life Stage, in situ reporter) PMID:27740909; (Nematoda Life Stage, in situ reporter) PMID:33378642
- unc-47 (Vesicular GABA transporter): (Nematoda Life Stage, in situ reporter) PMID:9349821; (Nematoda Life Stage, in situ reporter) PMID:10414952; 1 more
- unc-62 (Homeobox protein unc-62): (L4 larva Ce, in situ reporter) PMID:32814896
- zag-1 (Zinc finger E-box-binding homeobox protein zag-1): (L4 larva Ce, in situ reporter) PMID:32814896
